normal protein level during vegetative growth
Schizosaccharomyces pombe, PomBase single-locus phenotype annotations

A cell phenotype observed in the vegetative growth phase of the life cycle in which the amount of protein measured in a cell is normal (i.e. indistinguishable from wild type). Total protein or a specific protein may be affected.

Identifier: FYPO:0000833
Parent terms: is a normal level of substance in cell during vegetative growth; is a normal protein level
Child terms with annotated genes: normal protein level during cellular response to hypoxia (2); normal level of sumoylated protein in cell (6); normal protein level during cellular response to methyl methanesulfonate (2); normal protein level during cellular response to heat (6); normal level of transposon-encoded protein in cell (1); normal protein level during mitotic G2 phase (3); normal protein level during exit from mitosis (1); normal cellular histone level (2); normal protein level during cellular response to salt stress (7); normal level of ubiquitinated protein in cell (5); normal protein level during mitotic G1 phase (1); normal mitochondrial protein level (1); normal H2A.Z level at centromere (1); normal protein level during cellular response to zinc ion starvation (2); normal protein level during cellular response to replete zinc (2)

Genes whose perturbation gives this phenotype (183):
- atf1 (Atf-CREB family transcription factor Atf1): atf1delta (deletion, reporter gene assay) PMID:16258244; atf1delta (deletion, reporter gene assay) PMID:8557039; atf1delta (deletion, Western blot assay) PMID:23690545
- ssp1: ssp1delta (deletion, Western blot assay) PMID:28600551
- plb1: plb1delta (deletion, Western blot assay) PMID:36112198
- cfr1: cfr1delta (deletion, microscopy) PMID:39540318
- tti1: tti1-CKO (wild_type, Knockdown, Western blot assay) PMID:34686329
- hsk1: hsk1-89 (amino_acid_mutation, Not assayed or wild type, Western blot assay) PMID:19422421
- pek1: pek1delta (deletion, Western blot assay) PMID:41501458
- ter1: ter1-STEloop (nucleotide_mutation, Overexpression, Western blot assay) PMID:26305931
- cdc25: cdc25-13A (amino_acid_mutation, Not assayed or wild type, microscopy) PMID:22665807
- poz1: poz1-cDNA (partial_nucleotide_deletion, Not assayed or wild type, Western blot assay) PMID:25245948
- php4: php4delta (deletion, Western blot assay) PMID:34086083
- clr2: clr2-E22 (unknown, Not assayed or wild type, Western blot assay) PMID:8937982
- fsv1: fsv1delta (deletion, Western blot assay) PMID:33788833
- pdp1: pdp1delta (deletion, western blot used in manual assertion) PMID:19250904
- pop1: pop1delta (deletion, Western blot assay) PMID:9203581
- sfh1: sfh1-13 (amino_acid_mutation, Not assayed or wild type, cell growth assay) PMID:36200823
- pma1: pma1-1 (amino_acid_mutation, Not assayed or wild type, Western blot assay) PMID:1396704; pma1-2 (amino_acid_mutation, Not assayed or wild type, Western blot assay) PMID:1396704
- nhe1 (plasma membrane/prospore membrane sodium ion/proton antiporter Nhe1/Sod2): nhe1-D298N (amino_acid_mutation, Not assayed or wild type, Western blot assay) PMID:19171118; nhe1-P146K (amino_acid_mutation, Not assayed or wild type, Western blot assay) PMID:19171118; nhe1-D389N (amino_acid_mutation, Not assayed or wild type, Western blot assay) PMID:19171118; 9 more
- isp6: isp6delta (deletion, Western blot assay) PMID:11872168
- csk1: csk1delta (deletion, Western blot assay) PMID:8467814; csk1delta (deletion, Western blot assay) PMID:23231582
- arp3: arp3-c1 (amino_acid_mutation, Not assayed or wild type, Western blot assay) PMID:8978671
- raf1: raf1delta (deletion, Western blot assay) PMID:23267073
- ufd1: ufd1-1 (amino_acid_mutation, Not assayed or wild type, Western blot assay) PMID:26221037
- rik1: rik1::LEU2 (disruption, Null, Western blot assay) PMID:8937982
- SPOM_SPAC12B10.01C: hul6delta (deletion, Western blot assay) PMID:42489909
- mmi1: mmi1delta (deletion, Western blot assay) PMID:26942678
- rum1: rum1+ (wild_type, Overexpression, Western blot assay) PMID:10388806
- swi6: swi6delta (deletion, Western blot assay) PMID:21215368
- ubc11: ubc11-P93L (amino_acid_mutation, Not assayed or wild type, Western blot assay) PMID:23442800
- cdc20: cdc20-P7 (unknown, Not assayed or wild type, Western blot assay) PMID:23267073
- orc5: orc5-H19 (amino_acid_mutation, Not assayed or wild type, Western blot assay) PMID:18414064
- ace2: ace2delta (deletion, Western blot assay) PMID:15689498
- mid1: mid1delta (deletion, Western blot assay) PMID:18378776
- bgs1: bgs1-191 (amino_acid_mutation, Not assayed or wild type, Western blot assay) PMID:42786154
- ppr10: ppr10delta (deletion, Western blot assay) PMID:34119521
- spn4: spn4delta (deletion, Co-immunoprecipitation experiment) PMID:15385632
- hhp2: hhp2-4A (amino_acid_mutation, Not assayed or wild type, cell growth assay) PMID:41354344
- mpr1: mpr1delta (deletion, Western blot assay) PMID:10749922
- hub1: hub1-4 (nucleotide_mutation, Not assayed or wild type, Western blot assay) PMID:15620657
- cgr1: cgr1delta (deletion, Western blot assay) PMID:40185772
- ckk2: ckk2delta (deletion, Western blot assay) PMID:25639242
- apl1: apl1delta (deletion, Western blot assay) PMID:26749213
- cdc14: cdc14-118 (amino_acid_mutation, Not assayed or wild type, Western blot assay) PMID:10459013
- apl3: apl3delta (deletion, Western blot assay) PMID:26749213
- srk1: srk1-T463A (amino_acid_mutation, Not assayed or wild type, Western blot assay) PMID:18272791
- shg1: shg1delta (deletion, Western blot assay) PMID:25356590
- sid4: sid4-SA1 (amino_acid_mutation, Not assayed or wild type, Western blot assay) PMID:10459013
- sds22: sds22+ (wild_type, Overexpression, Western blot assay) PMID:1846086
- wis1: wis1-DD (amino_acid_mutation, Not assayed or wild type, Western blot assay) PMID:32915139; wis1delta (deletion, Western blot assay) PMID:18272791; wis1-AAA (amino_acid_mutation, Not assayed or wild type, Western blot assay) PMID:9718372; 1 more
- mamRNA: mamRNA(11-510)delta (partial_nucleotide_deletion, Not assayed or wild type, Western blot assay) PMID:40185772; mamRNA-BPmut (nucleotide_mutation, Overexpression, Western blot assay) PMID:40185772; mamRNA-5'SSmut (nucleotide_mutation, Overexpression, Western blot assay) PMID:40185772
- ptc1: ptc1delta (deletion, Western blot assay) PMID:41501458
- pat1: pat1-114 (amino_acid_mutation, Not assayed or wild type, Western blot assay) PMID:22558440
- epe1: epe1delta (deletion, Western blot assay) PMID:28600551; epe1-H297A (amino_acid_mutation, Not assayed or wild type, Western blot assay) PMID:28600551; epe1-K314A (amino_acid_mutation, Not assayed or wild type, Western blot assay) PMID:28600551
- nak1 (PAK-like kinase Nak1): nak1-orb6 (fusion_or_chimera, Ectopic, Western blot assay) PMID:20805322; nak1-K39R-orb6 (fusion_or_chimera, Ectopic, Western blot assay) PMID:20805322; orb3-167 (nucleotide_mutation, Not assayed or wild type, Western blot assay) PMID:15731009
- trm112: trm112delta (deletion, Western blot assay) PMID:26890608
- bgs4: cwg1-1 (unknown, Not assayed or wild type, Western blot assay) PMID:42786154
- myp2 (Myo3-like myosin II heavy chain myp2): myp2delta (deletion, Western blot assay) PMID:11069761
- ckb1: ckb1delta (deletion, Western blot assay) PMID:21215368
- meu34 (ubiquitin-protein ligase E3 Meu34): meu34delta (deletion, Western blot assay) PMID:37694715
- cdc48: cdc48-E319K (amino_acid_mutation, Not assayed or wild type, Western blot assay) PMID:28821619; cdc48-E725D (amino_acid_mutation, Not assayed or wild type, Western blot assay) PMID:28821619; cdc48-353sup (amino_acid_mutation, Overexpression, Western blot assay) PMID:35320724; 5 more
- dri1: dri1delta (deletion, Western blot assay) PMID:33946513
- myo2: myo2+ (wild_type, Overexpression, microscopy) PMID:20110347; myo2-deltaIQ (partial_amino_acid_deletion, Not assayed or wild type, Western blot assay) PMID:11069761
- wos2: wos2+ (wild_type, Overexpression, Western blot assay) PMID:10581266
- rpn12: mts3-1 (unknown, Not assayed or wild type, Western blot assay) PMID:8621436; mts3-1 (unknown, Not assayed or wild type, Western blot assay) PMID:20133687; mts3-1 (unknown, Not assayed or wild type, Western blot assay) PMID:26221037
- knk1: knk1-N (partial_amino_acid_deletion, Not assayed or wild type, Other) PMID:25422470
- cnx1: cnx1-ss14 (partial_amino_acid_deletion, Not assayed or wild type, Western blot assay) PMID:17230581
- imp2: imp2-lipid-4A (amino_acid_mutation, Not assayed or wild type, Western blot assay) PMID:26776521; imp2-lipid-7A (amino_acid_mutation, Not assayed or wild type, Western blot assay) PMID:26776521; imp2-lipid-5A (amino_acid_mutation, Not assayed or wild type, Western blot assay) PMID:26776521
- ned1: ned1-1 (amino_acid_mutation, Not assayed or wild type, gel electrophoresis) PMID:12376568
- pcf1: pcf1delta (deletion, Western blot assay) PMID:18761674
- clr1: clr1-5 (unknown, Not assayed or wild type, Western blot assay) PMID:8937982
- eri1: eri1-AA (amino_acid_mutation, Not assayed or wild type, Western blot assay) PMID:16797182
- alp11: alp11-924 (partial_amino_acid_deletion, Not assayed or wild type, Western blot assay) PMID:10905343
- cdc7: cdc7-24 (unknown, Not assayed or wild type, Western blot assay) PMID:10459013
- tsc2: tsc2delta (deletion, Western blot assay) PMID:23813957
- rap1: rap1-cDNA (partial_nucleotide_deletion, Not assayed or wild type, Western blot assay) PMID:25245948; rap1delta (deletion, Western blot assay) PMID:22139915
- slx8: slx8-29 (unknown, Not assayed or wild type, Western blot assay) PMID:26221037
- mrh5: mrh5delta (deletion, Western blot assay) PMID:38499152
- int6: int6delta (deletion, Western blot assay) PMID:12553909
- asf1: asf1-33 (amino_acid_mutation, Western blot assay) PMID:21324894
- mga2: mga2delta (deletion, Western blot assay) PMID:28202541; mga2delta (deletion, microscopy) PMID:33419777
- mug14: mug14delta (deletion, Western blot assay) PMID:34086083
- rpt3 (proteasome regulatory subunit Rpt3): rpt3-1 (partial_amino_acid_deletion, Not assayed or wild type, Western blot assay) PMID:24710126
- alm1: alm1delta (deletion, microscopy) PMID:28974540
- dbr1: dbr1delta (deletion, Western blot assay) PMID:40185772
- ghs2 (glucosidase): ghs2-2 (amino_acid_mutation, Not assayed or wild type, Western blot assay) PMID:42786154
- msc1: msc1delta (deletion, Western blot assay) PMID:19164572; msc1delta (deletion, microscopy) PMID:28827290
- clr3: clr3-E26 (unknown, Not assayed or wild type, Western blot assay) PMID:8937982
- bqt4: bqt4delta (deletion, Western blot assay) PMID:19948484
- git1: git1delta (deletion, Western blot assay) PMID:16489217
- cdc12: cdc12delta503 (partial_amino_acid_deletion, Not assayed or wild type, microscopy) PMID:24127216
- snR107: snR107-21ntdelta (partial_nucleotide_deletion, Not assayed or wild type, Western blot assay) PMID:40185772; snR107-ASE1mut (nucleotide_mutation, Not assayed or wild type, Western blot assay) PMID:40185772
- ppr4 (translation regulator Ppr4): ppr4delta (deletion, Western blot assay) PMID:38499152
- dbl2: dbl2delta (deletion, Western blot assay) PMID:40594858
- alp31 (tubulin-specific chaperone cofactor A Alp31): alp31+ (wild_type, Overexpression, cell growth assay) PMID:10978278; alp31delta (deletion, cell growth assay) PMID:10978278
- hos2: hos2delta (deletion, Western blot assay) PMID:27538348
- rrp6: rrp6delta (deletion, Western blot assay) PMID:28841135; rrp6-ts32 (unknown, Not assayed or wild type, quantitative PCR) PMID:29424342
- pck2: pck2delta (deletion, Western blot assay) PMID:41501458
- chk1: chk1+ (wild_type, Overexpression, Western blot assay) PMID:11711540
- lem2: lem2-K7R (amino_acid_mutation, Not assayed or wild type, Western blot assay) PMID:37970674
- cgs1: cgs1delta (deletion, Western blot assay) PMID:31030285; cgs1delta (deletion, Western blot assay) PMID:36112198; cgs1delta (deletion, Western blot assay) PMID:38598031
- acb1: acb1delta (deletion, Western blot assay) PMID:35658118
- ptr1: ptr1-1 (unknown, Not assayed or wild type, microscopy) PMID:37694715
- zas1: zas1-deltaaj3 (partial_amino_acid_deletion, Not assayed or wild type, Western blot assay) PMID:29735745
- yta4: yta4delta (deletion, microscopy) PMID:37590302
- ppk11: ppk11delta (deletion, microscopy) PMID:20826805
- erh1: erh1-I11R,L13R (amino_acid_mutation, Not assayed or wild type, Western blot assay) PMID:31974447
- gcn5: gcn5delta (deletion, Western blot assay) PMID:30573453
- dsc1: dsc1delta (deletion, Western blot assay) PMID:37694715
- cut9: cut9-665 (amino_acid_mutation, Not assayed or wild type, microscopy) PMID:37694715
- spk1: spk1delta (deletion, Western blot assay) PMID:9135147
- tor1: tor1delta (deletion, Western blot assay) PMID:18235227; tor1delta (deletion, Western blot assay) PMID:27191590; tor1-I1816T (amino_acid_mutation, Not assayed or wild type, Western blot assay) PMID:27191590
- tea4: tea4+ (wild_type, Overexpression, Western blot assay) PMID:15809031
- cut1: cut1(118-1828) (partial_amino_acid_deletion, Not assayed or wild type, Western blot assay) PMID:9635190
- end4: end4delta (deletion, Western blot assay) PMID:25422470
- cdc10: cdc10-K28 (amino_acid_mutation, Not assayed or wild type, Western blot assay) PMID:1406591; cdc10-C4 (partial_amino_acid_deletion, Not assayed or wild type, Western blot assay) PMID:1406591; cdc10-V50 (amino_acid_mutation, Not assayed or wild type, Western blot assay) PMID:1406591; 5 more
- mtf2: mtf2delta (deletion, Western blot assay) PMID:38499152
- pin1: pin1-C125A (amino_acid_mutation, Not assayed or wild type, Western blot assay) PMID:32282918; pin1delta (deletion, Western blot assay) PMID:32282918; pin1-S15A-R16A (amino_acid_mutation, Not assayed or wild type, Western blot assay) PMID:32282918; 3 more
- atb2 (tubulin alpha 2): atb2-983 (amino_acid_mutation, Not assayed or wild type, microscopy) PMID:16394105
- pmk1 (MAP kinase Pmk1): pmk1delta (deletion, Western blot assay) PMID:41501458
- klf1: klf1delta (deletion, Western blot assay) PMID:29735745
- sec8: sec8-1 (partial_amino_acid_deletion, Not assayed or wild type, Western blot assay) PMID:21652630
- cay1: cay1delta (deletion, Western blot assay) PMID:25398909
- asc1 (methionyl and glutamyl-tRNA synthetase cofactor): asc1delta (deletion, Western blot assay) PMID:31285271
- tor2: tor2-ts6 (amino_acid_mutation, Not assayed or wild type, Western blot assay) PMID:33574613; tor2-ts6 (amino_acid_mutation, Not assayed or wild type, Western blot assay) PMID:41501458
- sid1: sid1-239 (amino_acid_mutation, Not assayed or wild type, Western blot assay) PMID:10459013
- pab1: pab1delta (deletion, Other) PMID:28103117; pab1-1 (amino_acid_insertion, Not assayed or wild type, Western blot assay) PMID:27398807
- raf2: raf2delta (deletion, Western blot assay) PMID:23267073
- hsf1: hsf1+ (wild_type, Knockdown, microscopy) PMID:24146635
- cdc15: cdc15-140 (unknown, Not assayed or wild type, Western blot assay) PMID:10459013
- txl1: txl1delta (deletion, Western blot assay) PMID:24268782
- mcm4 (MCM DNA helicase complex subunit Mcm4): cdc21-M68 (unknown, Not assayed or wild type, Western blot assay) PMID:11854402; mcm4-tstd (fusion_or_chimera, Not assayed or wild type, Western blot assay) PMID:11854402
- cdc18: cdc18-DEAD (amino_acid_mutation, Not assayed or wild type, Western blot assay) PMID:10101168; cdc18-K205A (amino_acid_mutation, Not assayed or wild type, Western blot assay) PMID:10101168
- pck1: pck1delta (deletion, Western blot assay) PMID:41501458
- sty1: sty1delta (deletion, reporter gene assay) PMID:16258244; sty1delta (deletion, Western blot assay) PMID:32915139; sty1delta (deletion, Western blot assay) PMID:41501458; 1 more
- spt20: spt20delta (deletion, Western blot assay) PMID:25015293
- spo20 (phosphatidylinositol/phosphatidylcholine transfer protein Spo20): spo20-KC104 (amino_acid_mutation, Not assayed or wild type, microscopy) PMID:11294895
- spg1: spg1-106 (amino_acid_mutation, Not assayed or wild type, Western blot assay) PMID:10459013; spg1+ (wild_type, Knockdown, microscopy) PMID:10799520
- san1: san1delta (deletion, microscopy) PMID:37694715
- pmt3: pmt3delta (deletion, Western blot assay) PMID:14745200
- ubr11: ubr11delta (deletion, microscopy) PMID:37694715
- rst2: rst2delta (deletion, Western blot assay) PMID:34086083; rst2delta (deletion, microscopy) PMID:34086083
- sls1: sls1delta (deletion, Western blot assay) PMID:38499152
- ubr1: ubr1delta (deletion, microscopy) PMID:37694715
- cul4 (CLRC complex subunit, cullin 4): cul4-1 (fusion_or_chimera, Not assayed or wild type, Western blot assay) PMID:16127433
- uaf2: uaf2+ (wild_type, Knockdown, western blot used in manual assertion) PMID:15121844
- sdc1: sdc1delta (deletion, Western blot assay) PMID:38181050
- pka1: pka1delta (deletion, Western blot assay) PMID:31030285; pka1delta (deletion, Western blot assay) PMID:37052630; pka1-sam7 (amino_acid_mutation, Not assayed or wild type, Western blot assay) PMID:21879336; 1 more
- swi1: swi1delta (deletion, Western blot assay) PMID:17189249
- tti2: tti2+ (wild_type, Knockdown, Western blot assay) PMID:34686329
- cdc13: cdc13+ (wild_type, Knockdown, Western blot assay) PMID:12093738
- mpa1: mpa1delta (deletion, Western blot assay) PMID:34119521
- crm1: crm1+ (wild_type, Overexpression, gel electrophoresis) PMID:2647765; mts10-1 (unknown, Not assayed or wild type, Western blot assay) PMID:23209828
- loz1: loz1delta (deletion, transcript expression level) PMID:28667014
- dnt1: dnt1delta (deletion, Western blot assay) PMID:22809626
- slm9: slm9delta (deletion, Western blot assay) PMID:16428807
- swd22: swd22delta (deletion, Western blot assay) PMID:24945319
- bir1: cut17-275 (amino_acid_mutation, Not assayed or wild type, Western blot assay) PMID:11554922
- red1: red1delta (deletion, quantitative PCR) PMID:29424342; red1delta (deletion, Western blot assay) PMID:28841135; red1-H637I (amino_acid_mutation, Not assayed or wild type, Western blot assay) PMID:21317872
- apm1: apm1delta (deletion, Western blot assay) PMID:27974503
- tel2: tel2+ (wild_type, Knockdown, Western blot assay) PMID:34686329
- pol1: pol1-ts13 (partial_amino_acid_deletion, Not assayed or wild type, Western blot assay) PMID:12697806
- rng2: rng2-D5 (amino_acid_mutation, Not assayed or wild type, Western blot assay) PMID:21422229
- sin1: sin1delta (deletion, Western blot assay) PMID:18235227
- pxl1: pxl1delta (deletion, Western blot assay) PMID:18256290
- vps35: vps35delta (deletion, Western blot assay) PMID:33788833
- cdc4: cdc4-8 (amino_acid_mutation, Not assayed or wild type, Western blot assay) PMID:21422229
- tfx1 (translin family protein): tfx1+ (wild_type, Overexpression, Western blot assay) PMID:18062930
- cdc3: cdc3-124 (amino_acid_mutation, Not assayed or wild type, Western blot assay) PMID:10459013
- nro1: nro1-P6D (amino_acid_mutation, Not assayed or wild type, Western blot assay) PMID:29083304; nro1-G8D (amino_acid_mutation, Not assayed or wild type, Western blot assay) PMID:29083304; nro1-A11D (amino_acid_mutation, Not assayed or wild type, Western blot assay) PMID:29083304
- sum3: sum3+ (wild_type, Overexpression, Western blot assay) PMID:11711540
- pps1: pps1delta (deletion, Western blot assay) PMID:38598031
- ams2 (GATA-type transcription factor Ams2): ams2::ura4 (disruption, Null, microscopy) PMID:12535531
- hht3: hht3-K9M (amino_acid_mutation, Not assayed or wild type, Western blot assay) PMID:27648579; hht3-K9M,S10D (amino_acid_mutation, Not assayed or wild type, Western blot assay) PMID:27648579
- cdc11 (SIN component scaffold protein cdc11): cdc11-123 (amino_acid_mutation, Not assayed or wild type, microscopy) PMID:10799520; cdc11-123 (amino_acid_mutation, Not assayed or wild type, Western blot assay) PMID:10459013
- pap1: pap1delta (deletion, reporter gene assay) PMID:16258244; pap1delta (deletion, reporter gene assay) PMID:15865206; pap1+ (wild_type, Overexpression, reporter gene assay) PMID:16175211; 2 more
- mto1: mto1delta (deletion, microscopy) PMID:15800064
- rqh1: rad12-502 (amino_acid_mutation, Not assayed or wild type, Western blot assay) PMID:12724426
- tea2: tea2delta (deletion, gel electrophoresis) PMID:15177031
- spp2: spp2-9 (unknown, Not assayed or wild type, Western blot assay) PMID:11027257; spp2-8 (unknown, Not assayed or wild type, Western blot assay) PMID:11027257
- orb6: orb6-25 (unknown, Not assayed or wild type, Western blot assay) PMID:12456722
- clr4: clr4-S5 (unknown, Not assayed or wild type, Western blot assay) PMID:8937982
- cpc2: cpc2delta (deletion, Western blot assay) PMID:19625445; cpc2delta (deletion, Western blot assay) PMID:20974849
- ppk32: ppk32-AAXX (amino_acid_mutation, Not assayed or wild type, Western blot assay) PMID:27191590

Further genes annotated to more specific terms (29):
- ubp16 (ubiquitin hydrolase Ubp16)
- rad17 (RFC-like checkpoint protein Rad17)
- sck1 (serine/threonine protein kinase S6K family Sck1)
- pfd1 (prefoldin subunit 1)
- cds1 (replication checkpoint kinase cds1)
- pst1 (Clr6 I prime and Rpd3L histone deacetylase complex subunit Pst1)
- mks1 (protein Mks1)
- ofd1 (2-oxoglutarate and Fe(2+) dioxygenase domain-containing protein 1)
- ubp2 (ubiquitin hydrolase Ubp2)
- ies6 (Ino80 complex subunit Les6)
- pds5 (sister chromatid cohesion factor Pds5)
- hus5 (small ubiquitin-like modifier-conjugating enzyme Hus5)
- nup132 (nucleoporin, WD repeat Nup132)
- srw1 (substrate-specific mitotic G1 APC coactivator Srw1/Ste9)
- bch1 (ChAPs family protein)
- pho8 (alkaline phosphatase)
- rhp18 (postreplication repair E3 ubiquitin-protein ligase)
- ssa1 (heat shock protein Ssa1)
- ofd2 (2-oxoglutarate-Fe(2+) oxygenase superfamily protein Ofd2)
- rad24 (14-3-3 protein Rad24)
- rho1 (Rho family GTPase Rho1)
- uba2 (SUMO E1-like activator enzyme Uba2)
- pfd3 (prefoldin subunit Pfd3)
- set2 (histone lysine H3-K36 methyltransferase Set2)
- ccr4 (CCR4-Not complex subunit Ccr4)
- dma1 (mitotic spindle checkpoint ubiquitin ligase Dma1)
- alp13 (Clr6 histone deacetylase complex, chromodomain subunit Alp13/Eaf3)
- caf1 (CCR4-NOT core DEDD family RNase subunit Caf1)
- rad31 (E1 ubiquitin-activating protein Rad31)
